microRNA set: NFYC
Species: Homo sapiens
Database: miEAA, NPInter mature

microRNAs (32):
hsa-miR-301a-3p, hsa-miR-454-3p, hsa-miR-570-3p, hsa-miR-199a-5p, hsa-miR-130a-3p, hsa-miR-103a-2-5p, hsa-miR-3666, hsa-miR-3201, hsa-miR-298, hsa-miR-326, hsa-miR-190b-5p, hsa-miR-365b-3p, hsa-miR-190a-5p, hsa-miR-365a-3p, hsa-miR-409-5p, hsa-miR-330-3p, hsa-miR-199b-5p, hsa-miR-608, hsa-miR-221-3p, hsa-miR-4275, hsa-miR-186-3p, hsa-miR-296-3p, hsa-miR-130b-3p, hsa-miR-665, hsa-miR-362-5p,
hsa-miR-182-3p, hsa-miR-377-3p, hsa-miR-329-3p, hsa-miR-4295, hsa-miR-494-3p, hsa-miR-301b-3p, hsa-miR-1293
